Set: NCI-H2405
Species: Homo sapiens
Database: Harmonizome dataset COSMIC Cell Line Gene Mutation Profiles
Description: disease: adenocarcinoma; non-small cell lung cancer (lung primary) (Cell Line Ontology, CLO_0008075)
Set type: cell line
Association: gene-cell line associations by mutation of gene in cell line
Measurement: gene mutation by data aggregation

Genes (242):
AARS1, ADAMTS10, ADAMTSL1, ADAMTSL2, ADCY6, AGL, AHI1, AJAP1, AKAP13, AMY2A, ANKRD36C, AP3B2, ARFGEF2, ARHGAP31, ARHGEF16, ATG9A, ATP10A, B3GAT3, BDP1, BLK, BRAF, BRICD5, C4A, C4B, CA11,
CA5BP1, CACNA1A, CASP8AP2, CCDC157, CCP110, CD180, CDK15, CEP20, CEP57, CFAP46, CIC, CKAP2, CLCN7, CLSPN, CNOT12, COBL, COL11A2, COL20A1, COL4A4, COLGALT2, CSMD3, CYP4B1, DCAF6, DDAH1, DHTKD1,
DLC1, DMRT3, DNAH17, DNAH3, EBF3, ECEL1, EDC3, EFCAB5, EIF2B2, EMP2, EPB41L5, EPHX2, EPOR, ERCC5, ESS2, EVPL, FAM111B, FAT4, FBN1, FCRL1, FCRL4, FER, FERMT3, FGF6, FLCN,
FOXD4, FOXP2, FXYD5, FYB1, FZD6, GAGE2B, GAK, GANAB, GSDMC, GYS2, HAPLN1, HDC, HEATR1, HIVEP2, HSP90AA1, IL17RE, IMPG1, INSRR, ISG20L2, ITGA8, ITGA9, ITGAV, KDM6A, KIAA1671, KRTAP16-1,
LIFR, LIN54, LRP5, MAB21L1, MADD, MANSC4, MAP4K5, MAPK1IP1L, MBD5, MCM7, MCM8, MCU, MED14, MOG, MROH2B, MRTFA, MTNR1A, MUC16, MUC19, MUC2, MYCBP2, MYCL, MYLK, MYO18B, MYOF,
NCOR1, NDRG4, NID2, NOP56, NOS2, NPTN, NR2C2, NUBP1, NXPE1, OBSCN, ODF2L, OLFM3, OPA1, OR1J2, OR2M2, OR5K1, PABPN1, PACRGL, PALS1, PATL1, PCDHA10, PCDHB3, PCNX3, PDGFC, PDS5B,
PGGT1B, PHLPP2, PHYH, PKD1, PKN1, PKNOX1, PLA2R1, PLCH2, PLEKHA4, PLEKHG2, PLEKHH2, PLEKHM3, POM121, PPCDC, PPIL2, PPRC1, PRDM5, PRKACG, PRKAR1A, PTPN9, PXDNL, RANBP6, RETREG1, RGL2, RIN3,
RIOX2, RMDN1, RNF141, RNF169, RPL7L1, SCN5A, SEL1L, SETD1B, SGK2, SH3GLB1, SHC4, SHROOM1, SIRPB2, SIRT5, SLC15A4, SLC22A7, SLC25A53, SLC2A3, SLC38A7, SLC41A2, SLC68A1, SLC8A3, SLC9A6, SLITRK5, SMARCD1,
SP100, SPANXD, SPDEF, SPICE1, SRGN, SSTR1, STARD9, STEAP3, STYXL1, TAFA4, TBX10, TENM4, TET3, TMEM132C, TMEM200C, TMEM225, TOP2B, TP53, TRAPPC10, TRIM26, TRIM41, TRPM1, TTN, TUFM, TXNDC11,
UAP1, UBE2O, USH2A, USP24, VTI1B, VWA5B2, WDFY4, WDHD1, XRRA1, ZC3H8, ZNF181, ZNF280D, ZNF451, ZNF600, ZNF740, ZNF827, ZSWIM4
